GO term: metanephric mesenchymal cell differentiation
Species: Xenopus tropicalis
Database: Gene Ontology annotations
Description: The process in which relatively unspecialized cells acquire specialized structural and/or functional features that characterize the mesenchymal cells of the metanephros as it progresses from its formation to the mature state.
Identifier: GO:0072162
Parent terms: is a mesenchymal cell differentiation involved in kidney development; part of metanephric mesenchyme development
Aspect: biological process
Evidence codes: ISS sequence or structural similarity

Genes annotated directly (1):
- tcf21 (transcription factor 21): acts upstream of or within, ISS
